Organism: Dictyostelium discoideum
Source: Gene Ontology annotations
Aspect: biological process
Evidence codes: IBA biological aspect of ancestor

Genes annotated directly (1):
- scrA (hypothetical protein): involved in, IBA

GO term: positive regulation of Arp2/3 complex-mediated actin nucleation
Any process that activates or increases the frequency, rate or extent of Arp2/3 complex-mediated actin nucleation.
Identifier: GO:2000601
Synonyms: positive regulation of actin filament branch nucleation; positive regulation of branched actin filament nucleation
Parent terms: is a regulation of Arp2/3 complex-mediated actin nucleation; is a positive regulation of actin nucleation
Regulates: positively regulates Arp2/3 complex-mediated actin nucleation
